# Mesenchymal_stem_cell

Organism: Homo sapiens
Source: Enrichr library Jensen TISSUES
Set type: genes or proteins expressed in a tissue or cell type
Resource: http://tissues.jensenlab.org/

Genes (158):
ACAN, ADIPOQ, AKT1, ALB, ALCAM, ALPL, ANGPT1, ANPEP, ANXA5, BDNF, BGLAP, BMP2, BMP4, BMP6, BMP7, CASP3, CCL2, CCND1, CD34, CD4, CD44, CD9, CDH2, CDH5, CDKN2A,
COL10A1, COL1A1, COL2A1, COMP, CSF3, CTNNB1, CXCL12, CXCL8, CXCR4, DCN, DKK1, DLX5, DSPP, EGF, ELAVL3, ELN, ENG, ENO2, EWSR1, EZH2, FABP4, FGF13, FGF2, FGF4, FGF7,
FOXP3, GATA4, GDF2, GDF5, GDF7, GDNF, GFAP, GJA1, GNL3, HADH, HBA1, HGF, HLA-G, HLCS, HMOX1, IBSP, ICAM1, IDO1, IGF1, IHH, IL10, IL17A, IL1B, IL6, INS,
ITGA1, ITGA4, ITGA5, ITGAM, ITGB1, IVD, JAG1, KDR, KIT, KITLG, KLF4, KRT18, KRT19, LEP, LPL, MAP2, MAP2K7, MAPK3, MAPK8, MCAM, MEF2C, MMP13, MMP2, MMP9, MSX2,
MYC, MYOCD, MYOD1, NANOG, NELL1, NES, NEUROG3, NGF, NGFR, NKX2-5, NOG, NOTCH1, NTF3, PDGFRB, PDXK, PLCL1, POU5F1, PPARG, PROM1, PTPRC, RBMY1A1, RHOA, RUNX2, SCX, SHH,
SIRT1, SMAD2, SMAD3, SOX2, SOX9, SP7, SPARC, SPP1, SRY, STAT3, TCF4, TERT, TFRC, TGFB1, TGFB3, THY1, TLR4, TMPRSS11D, TNC, TNF, TNFAIP6, TNFRSF11B, TNFSF11, TNMD, TNNI3,
TNNT2, TP53, VCAM1, VEGFA, VWF, WNT3A, WNT5A, WWTR1
